Organism: Homo sapiens
Source: miEAA, NPInter mature

microRNAs (6):
- hsa-miR-204-3p
- hsa-miR-205-5p
- hsa-miR-211-3p
- hsa-miR-340-5p
- hsa-miR-377-3p
- hsa-miR-6866-3p

microRNA set: MKRN9P
